Organism: Homo sapiens
Source: Enrichr library Virus-Host PPI P-HIPSTer 2020
Set type: human proteins that interact, or are predicted to interact, with a virus or viral protein
Resource: http://phipster.org/

Genes (19):
APP, ATM, BAG3, BRCA1, CD8A, CTNNB1, ESR1, FN1, GRB2, SFN, SRC, STAT1, STAT3, YWHAB, YWHAE, YWHAG, YWHAH, YWHAQ, YWHAZ

Gene set: Human astrovirus BF34 ORF1a
